GO term: UTP catabolic process
Species: Canis lupus familiaris
Database: Gene Ontology annotations
Description: The chemical reactions and pathways resulting in the breakdown of UTP, uridine (5'-)triphosphate.
Identifier: GO:0046052
Synonyms: UTP breakdown; UTP catabolism; UTP degradation; UTP hydrolysis
Parent terms: is a nucleoside triphosphate catabolic process; is a pyrimidine ribonucleoside triphosphate catabolic process; is a pyrimidine ribonucleotide catabolic process; is a UTP metabolic process
Aspect: biological process
Evidence codes: IEA electronic annotation

Genes annotated directly (1):
- ENTPD7 (ectonucleoside triphosphate diphosphohydrolase 7): involved in, IEA
